microRNA set: Carcinoma, Pancreatic Ductal
Species: Homo sapiens
Database: miEAA, HMDD precursor

microRNAs (1):
hsa-mir-148a
